# empty decidua capsularis

Organism: Mus musculus
Source: Mouse Genome Informatics, Mammalian Phenotype annotations of single-gene genotypes

the implanted embryo normally covered opposite the placenta by uterine mucosa and epithelium following implantation is missing, suggesting the embryo died early during implantation but after the decidual response and modification of uterine stromal cells

Genes whose perturbation gives this phenotype (22):
- Znhit1 (zinc finger, HIT domain containing 1): Znhit1<em1(IMPC)J>/Znhit1<em1(IMPC)J> PMID:39194072
- Mdm2 (MDM2 proto-oncogene): Mdm2<tm1Glo>/Mdm2<tm1Glo> PMID:7477326
- Taf13 (TATA-box binding protein associated factor 13): Taf13<em1(IMPC)J>/Taf13<em1(IMPC)J> PMID:38593904
- Hspa5 (heat shock protein family A (Hsp70) member 5): Hspa5<tm1.1Alee>/Hspa5<tm1.1Alee> PMID:16847323
- Prmt1 (protein arginine N-methyltransferase 1): Prmt1<Gt(U3BetaGeo)7.4.2Rul>/Prmt1<Gt(U3BetaGeo)7.4.2Rul> PMID:10848611
- Zc3h4 (zinc finger CCCH-type containing 4): Zc3h4<em1(IMPC)Mbp>/Zc3h4<em1(IMPC)Mbp> PMID:33246328
- Taf5 (TATA-box binding protein associated factor 5): Taf5<em1(IMPC)J>/Taf5<em1(IMPC)J> PMID:38593904
- Cops2 (COP9 signalosome subunit 2): Cops2<tm1Nwe>/Cops2<tm1Nwe> PMID:12972599
- Znhit2 (zinc finger, HIT domain containing 2): Znhit2<em1(IMPC)J>/Znhit2<em1(IMPC)J> PMID:39194072
- Fgf4 (fibroblast growth factor 4): Fgf4<tm1Gol>/Fgf4<tm1Gol> PMID:7809630
- Cxxc1 (CXXC finger protein 1): Cxxc1<tm1Skk>/Cxxc1<tm1Skk> PMID:11604496
- Mga (MAX gene associated): Mga<Gt(E153E01)Wrst>/Mga<Gt(E153E01)Wrst> PMID:25516968
- Pold2 (polymerase (DNA directed), delta 2, regulatory subunit): Pold2<tm1.1(KOMP)Vlcg>/Pold2<tm1.1(KOMP)Vlcg> PMID:36528861
- Brca1 (breast cancer 1, early onset): Brca1<tm1Arge>/Brca1<tm1Arge> PMID:9171368
- Rint1 (RAD50 interactor 1): Rint1<tm1Whl>/Rint1<tm1Whl> PMID:17470549
- Upf1 (UPF1 RNA helicase and ATPase): Upf1<tm1Hcd>/Upf1<tm1Hcd> PMID:11152657
- Trim59 (tripartite motif-containing 59): Trim59<tm1Ryag>/Trim59<tm1Ryag> PMID:29467473
- Btf3 (basic transcription factor 3): Btf3<Gt(ROSA)1Bhr>/Btf3<Gt(ROSA)1Bhr> PMID:7655515
- Taf12 (TATA-box binding protein associated factor 12): Taf12<em1(IMPC)Mbp>/Taf12<em1(IMPC)Mbp> PMID:38593904
- Eif3f (eukaryotic translation initiation factor 3, subunit F): Eif3f<tm1(KOMP)Vlcg>/Eif3f<tm1(KOMP)Vlcg> PMID:31026345
- Cdh1 (cadherin 1): Cdh1<tm4(Cdh2)Kem>/Cdh1<tm4(Cdh2)Kem> PMID:17138661; Cdh1<tm5(Cdh2)Kem>/Cdh1<tm5(Cdh2)Kem> PMID:17138661
- Gpx4 (glutathione peroxidase 4): Gpx4<tm4Marc>/Gpx4<tm4Marc> PMID:25922076

Identifier: MP:0009687
Synonyms: empty decidua
Parent terms: is a abnormal embryo implantation
